GW279320X
Homo sapiens, Probes & Drugs

Targets (4):
- AKT1 (AKT serine/threonine kinase 1): inhibitor; biochemical pActivity 5.76
- AKT2 (AKT serine/threonine kinase 2): inhibitor; biochemical pActivity 5.79
- CDK10 (cyclin dependent kinase 10): inhibitor; biochemical pActivity 6.5
- CDK6 (cyclin dependent kinase 6): inhibitor; biochemical pActivity 5.74
